cyclophilin
Homo sapiens, Harmonizome dataset GeneRIF Biological Term Annotations

Interacting selectively and non-covalently with cyclosporin A, a cyclic undecapeptide that contains several N-methylated and unusual amino acids. (Gene Ontology, GO_0016018)

Set type: biological term
Association: gene-biological term associations from literature-supported statements describing functions of genes
Measurement: association by literature curation

Genes (54):
ADAMTS13, ALDOA, APOA1, ATP2A2, BCL2, BSG, CA1, CAMLG, CARD9, CASP3, CD40, CD99, CXCR4, EIF2AK2, GET1, GET3, HK2, HNRNPA2B1, HSP90AB1, HSPA1A, HSPA5, HSPB1, HSPD1, ITK, JAK2,
MAPK1, MAPK3, MDM2, MMP9, MYC, NBPF12, PFN1P3, PPIA, PPIAL4E, PPIB, PPIC, PPID, PPIF, PPIG, PPIH, PPIL2, PPIL3, PRLR, PRPF3, RANBP2, SIRT3, SLC13A2, SLC25A4, TNF, TNFRSF13C,
TNPO3, TP53, TRIM5, YTHDC2
